Organism: Homo sapiens
Source: Rat Genome Database disease ontology annotations
Evidence codes: EXP inferred from experiment; IAGP association of genotype and phenotype; IEP expression pattern; ISO sequence orthology

Genes annotated directly (19):
- XPO5 (exportin 5): EXP from CTD PMID:25701956
- SETD2 (SET domain containing 2, histone lysine methyltransferase): EXP from CTD PMID:25701956
- MIR1273C (microRNA 1273c): EXP from CTD PMID:25701956
- MIR21 (microRNA 21): EXP from CTD PMID:25701956
- ARID1A (AT-rich interaction domain 1A): EXP from CTD PMID:25701956
- XRCC1 (X-ray repair cross complementing 1): EXP from CTD PMID:37400750
- ERCC1 (ERCC excision repair 1, endonuclease non-catalytic subunit): EXP from CTD PMID:37400750
- MTHFR (methylenetetrahydrofolate reductase): EXP from CTD PMID:17350979
- SMC2 (structural maintenance of chromosomes 2): IAGP PMID:24483990
- BRAF (B-Raf proto-oncogene, serine/threonine kinase): EXP from CTD PMID:25701956
- HDAC2 (histone deacetylase 2): EXP from CTD PMID:25701956
- TGFBR2 (transforming growth factor beta receptor 2): EXP from CTD PMID:25701956
- ACVR2A (activin A receptor type 2A): EXP from CTD PMID:25701956
- MSH6 (mutS homolog 6): EXP from CTD PMID:25701956; ISO PMID:18417481
- MSH3 (mutS homolog 3): EXP from CTD PMID:25701956
- MIR155 (microRNA 155): EXP from CTD PMID:25701956
- RNF43 (ring finger protein 43): IAGP PMID:25344691; IAGP PMID:32236609; IEP PMID:26297255
- BAX (BCL2 associated X, apoptosis regulator): EXP from CTD PMID:25701956
- TARBP2 (TARBP2 subunit of RISC loading complex): EXP from CTD PMID:25701956

Disease: Microsatellite Instability
The occurrence of highly polymorphic mono- and dinucleotide MICROSATELLITE REPEATS in somatic cells. It is a form of genome instability associated with defects in DNA MISMATCH REPAIR.
Identifier: DOID:9000027
Synonyms: Replication Error Phenotype
Parent terms: is a Genomic Instability
